Autosomal recessive ataxia due to PEX10 deficiency
Homo sapiens, Orphanet rare diseases and associated genes

A rare genetic, peroxisomal disease characterized by childhood onset slowly progressive ataxia and axonal motor neuropathy due to PEX 10 deficieny. Marked cerebellar atrophy and pyramidal signs are evident. Patients may present mild cognitive disability, intentional tremor, decreased vibration sense and diabetes mellitus. Additional features may include nystagmus, mydriasis, hyperreflexia and involuntary head movement.

Identifier: ORPHA:247815
Parent terms: is a Peroxisomal disease; is a Neurometabolic disease; is a Autosomal recessive metabolic cerebellar ataxia

Associated genes (1):
- PEX10 (peroxisomal biogenesis factor 10): disease-causing germline mutation(s), PMID:20695019
